Organism: Drosophila melanogaster
Source: FlyBase gene groups

Members (4):
PNUTS, CG12104, Wdr82, Pp1-87B

Gene group: Ptw-pp1 complex pp1-87b variant (PTW-PP1-87B)
Identifier: FBgg0002147
Parent terms: subgroup of Ptw-pp1 phosphatase complexes (PTWP)
